# Esrrg (estrogen-related receptor gamma) (part 1 of 2)

Organism: Mus musculus
Source: TFLink, small- and large-scale evidence

Targets (4729):
1600014C23Rik, 1700028J19Rik, 1700102P08Rik, 2010315B03Rik, 2310033P09Rik, 2310057M21Rik, 2310061I04Rik, 2410002F23Rik, 2610021A01Rik, 2700049A03Rik, 2810408A11Rik, 3110001I22Rik, 3110070M22Rik, 4930535I16Rik, 4933427D14Rik, 5730596B20Rik, 6030452D12Rik, 6430548M08Rik, 9130230L23Rik, A730061H03Rik, AA474408, AA986860, Aadat, Aak1, Aamdc,
Aamp, Aanat, Aars1, Aasdhppt, Abat, Abca1, Abca15, Abca17, Abca3, Abca4, Abca5, Abca7, Abcb10, Abcb6, Abcb8, Abcb9, Abcc10, Abcc4, Abcc5, Abcd1, Abcd3, Abcf1, Abcg2, Abhd10, Abhd11,
Abhd13, Abhd14a, Abhd14b, Abhd3, Abhd4, Abhd5, Abhd8, Abi1, Abi2, Abl1, Ablim1, Abr, Abraxas2, Abt1, Abtb2, Acaa1a, Acaa2, Acacb, Acad11, Acad12, Acadm, Acads, Acadsb, Acadvl, Acap3,
Acat1, Acat2, Acbd4, Acbd5, Acin1, Acmsd, Acnat1, Aco2, Acot1, Acot11, Acot12, Acot13, Acot5, Acot7, Acox2, Acp2, Acp5, Acp6, Acsl1, Acsl6, Acsm2, Acsm5, Acss2, Actg1, Actl7b,
Actn4, Actr10, Actr1b, Actr5, Acvr1, Acy1, Acy3, Acyp1, Adamts6, Adap1, Adar, Adarb1, Adat2, Adck1, Adcy9, Add1, Add3, Adgra3, Adgrb1, Adgrb2, Adgrg1, Adgrg4, Adhfe1, Adipor1, Adipor2,
Ado, Adora3, Adprh, Adprm, Adra2b, Adsl, Adss1, Adtrp, Aebp1, Aebp2, Aff1, Afg1l, Afg2a, Afg3l1, Afg3l2, Afm, Aftph, Agap3, Agbl5, Agfg1, Agl, Ago2, Ago3, Agpat1, Agpat2,
Agpat3, Agtpbp1, Agtrap, Ahdc1, Ahsa1, AI854703, Aif1l, Aifm2, Aimp2, Aip, Ajuba, Ak1, Ak3, Ak6, Akain1, Akap1, Akap10, Akap12, Akap7, Akap8, Akap9, Akirin2, Akr1a1, Akr1b1, Akt1,
Akt2, Alas1, Aldh16a1, Aldh1l1, Aldh6a1, Aldh9a1, Aldoa, Alg11, Alg12, Alkbh1, Alkbh3, Alkbh5, Alkbh6, Alkbh7, Alkbh8, Aloxe3, Alpl, Amacr, Amdhd2, Amer1, Amhr2, Ammecr1l, Amn, Amotl2, Ampd3,
Amz1, Amz2, Anapc16, Anapc4, Anapc5, Anapc7, Angel1, Angptl2, Angptl4, Ank3, Ankle2, Ankrd10, Ankrd13c, Ankrd16, Ankrd17, Ankrd23, Ankrd24, Ankrd26, Ankrd28, Ankrd34b, Ankrd39, Ankrd40, Ankrd42, Ankrd44, Ankrd45,
Ankrd50, Ankrd54, Ankrd65, Ankrd9, Anks1, Anks3, Ankzf1, Ano6, Ano9, Anp32a, Anp32e, Anpep, Anxa4, Anxa6, Anxa9, Ap1g1, Ap1g2, Ap1m1, Ap1s3, Ap2b1, Ap2s1, Ap3m2, Ap3s2, Ap4b1, Ap4e1,
Ap5b1, Ap5m1, Ap5s1, Apbb1, Apbb2, Apbb3, Apc, Apeh, Apela, Aph1a, Aph1c, Apmap, Apoa2, Apoc3, Apoe, Apoo, Appl2, Aptx, Aqp1, Aqp7, Arap1, Arf1, Arf4, Arf6, Arfgap1,
Arfgef1, Arfip1, Arfrp1, Arhgap12, Arhgap18, Arhgap21, Arhgap22, Arhgap24, Arhgap26, Arhgap27, Arhgap28, Arhgap29, Arhgap32, Arhgap35, Arhgap42, Arhgdib, Arhgdig, Arhgef1, Arhgef10l, Arhgef11, Arhgef17, Arhgef2, Arhgef38, Arhgef39, Arhgef4,
Arhgef6, Arid1a, Arid1b, Arid3a, Arid4a, Arid4b, Arid5a, Arih1, Arih2, Arl1, Arl10, Arl15, Arl2bp, Arl4a, Arl5b, Arl8a, Armc1, Armc2, Armc5, Armc6, Armh1, Armh3, Arpc1a, Arpc2, Arpc4,
Arpc5, Arpin, Arsa, Artn, Arvcf, As3mt, Asah1, Asap1, Asap2, Asb15, Asb16, Asb3, Asb7, Ascc1, Asf1a, Asic5, Asl, Asns, Aspa, Aspdh, Aste1, Asxl2, Atad1, Atad2b, Atad3a,
Ate1, Atf1, Atf2, Atf5, Atf7, Atg10, Atg101, Atg13, Atg14, Atg16l1, Atg16l2, Atg2a, Atg4b, Atg4d, Atg5, Atg7, Atg9a, Atl1, Atl2, Atl3, Atn1, Atox1, Atp10d, Atp13a1, Atp1a1,
Atp1b1, Atp2a2, Atp5f1a, Atp5f1b, Atp5f1c, Atp5f1e, Atp5mc1, Atp5mc2, Atp5mc3, Atp5me, Atp5mg, Atp5mj, Atp5pb, Atp5pd, Atp5pf, Atp5po, Atp6v0a2, Atp6v0a4, Atp6v0c, Atp6v1a, Atp6v1b1, Atp6v1d, Atp6v1e1, Atp6v1f, Atp7b,
Atp9a, Atr, Atrnl1, Atxn1, Atxn2, Atxn2l, Atxn3, Atxn7l1, Atxn7l2, Atxn7l3, Atxn7l3b, Aunip, Aup1, Avpi1, AW554918, AY074887, Azi2, Azin1, B3galnt2, B3gat3, B3glct, B4galt1, B930094E09Rik, B9d2, Bacc1,
Bace2, Bach2, Bad, Bag4, Bahd1, Baiap2l2, Banf1, Bard1, Batf3, Bax, Baz1a, Baz1b, Bbof1, Bbs7, BC025920, BC034090, BC035947, BC049762, Bcap31, Bcar3, Bcat2, Bcl10, Bcl2l1, Bcl2l13, Bcl2l14,
Bcl3, Bcl7b, Bcl7c, Bcl9, Bcl9l, Bcs1l, Bdh1, Bdh2, Bdp1, Bend5, Bfar, Bhlhe40, Bhmt, Bicc1, Birc3, Bivm, Blm, Blmh, Blnk, Bloc1s1, Bloc1s3, Bltp1, Bltp3a, Bmf, Bmp2k,
Bmp6, Bmp7, Bnc2, Bnip1, Bnip2, Bnip3, Bola3, Borcs8, Bphl, Brap, Brd2, Brd3, Brd7, Brf1, Brip1, Brme1, Brms1, Brpf3, Brwd1, Bsg, Bsnd, Btbd16, Btbd2, Btbd6, Btbd7,
Btbd8, Btbd9, Btf3l4, Btrc, Bysl, C130050O18Rik, C1galt1, C1qbp, C1qtnf3, C1qtnf5, C8g, Ca14, Ca2, Ca7, Ca8, Cab39, Cables2, Cabp1, Cabyr, Cachd1, Cacna1g, Cacna1s, Cacna2d2, Cacnb1, Cacnb4,
Cactin, Cacul1, Cadm2, Cadm4, Cadps2, Calm1, Calm2, Calm3, Calr, Calu, Camk1, Camk2b, Camk2d, Camk2n1, Camkmt, Camsap1, Camsap2, Camta1, Capn1, Capn2, Capn3, Capn5, Caprin1, Card10, Card19,
Carhsp1, Carinh, Carmil1, Carmil3, Caskin2, Casp6, Casp7, Casp8, Casp8ap2, Casz1, Cat, Catsper2, Cav2, Cbarp, Cbfb, Cblc, Cbx1, Cbx5, Cbx7, Cby1, Cc2d1b, Ccar1, Ccdc102a, Ccdc117, Ccdc12,
Ccdc122, Ccdc127, Ccdc137, Ccdc157, Ccdc163, Ccdc17, Ccdc174, Ccdc181, Ccdc191, Ccdc28a, Ccdc28b, Ccdc30, Ccdc34, Ccdc50, Ccdc51, Ccdc57, Ccdc59, Ccdc61, Ccdc62, Ccdc63, Ccdc68, Ccdc71, Ccdc71l, Ccdc85c, Ccdc87,
Ccdc9, Cchcr1, Ccl25, Ccm2, Ccn1, Ccnd1, Ccnd3, Ccne1, Ccnf, Ccnh, Ccni, Ccnl2, Ccnyl1, Ccr6, Ccsap, Ccser1, Ccser2, Cct3, Cct7, Cct8, Cd164, Cd47, Cd59a, Cd63, Cd81,
Cd82, Cd9, Cd99l2, Cda, Cdan1, Cdc123, Cdc14b, Cdc20, Cdc25a, Cdc25b, Cdc26, Cdc34, Cdc42bpb, Cdc42bpg, Cdc42ep2, Cdc42ep3, Cdc42ep5, Cdc42se2, Cdc50a, Cdc73, Cdca2, Cdca3, Cdca5, Cdcp1, Cdh1,
Cdh16, Cdh24, Cdh6, Cdhr5, Cdip1, Cdk11b, Cdk13, Cdk18, Cdk20, Cdk2ap2, Cdk4, Cdk5, Cdk5rap2, Cdk6, Cdk7, Cdk8, Cdk9, Cdkl3, Cdkn2aip, Cdon, Cdr2, Cdr2l, Cebpa, Cebpzos, Cenpa,
Cenpb, Cenpf, Cenpk, Cenpn, Cenpo, Cenpq, Cenpt, Cep120, Cep170b, Cep19, Cep20, Cep350, Cep41, Cep57, Cep63, Cep70, Cep83, Cep85l, Cep97, Cept1, Cerk, Cers2, Cers6, Ces1d, Ces2c,
Ces2h, Cetn4, Cfap184, Cfap206, Cfap20dc, Cfap210, Cfap221, Cfap52, Cfap65, Cfb, Cfl2, Cgas, Chchd1, Chchd5, Chchd6, Chchd7, Chd4, Chd8, Cherp, Chid1, Chka, Chmp1a, Chmp3, Chmp6, Chmp7,
Chp1, Chpf, Chpt1, Chrdl1, Chrdl2, Chrna4, Chst11, Churc1, Ciao1, Ciao2b, Ciao3, Ciapin1, Ciart, Cibar1, Cic, Cilk1, Cimip4, Cipc, Cirbp, Cisd2, Cisd3, Cish, Cit, Cited2, Cited4,
Ciz1, Ckmt1, Clasp1, Clasrp, Clcf1, Clcn4, Clcn5, Clcnka, Clcnkb, Cldn2, Cldn23, Clec16a, Clec2d, Clec2h, Clic4, Clic5, Clip1, Clmn, Cln3, Clns1a, Clock, Clp1, Clptm1, Clptm1l, Clspn,
Clstn2, Cltb, Cltrn, Cluh, Cmc1, Cmpk1, Cmtr1, Cmtr2, Cndp1, Cndp2, Cnih4, Cnksr1, Cnn3, Cnnm1, Cnot11, Cnot2, Cnot6l, Cnot9, Cnppd1, Cntd1, Coa3, Coa4, Coa5, Cobl, Cobll1,
Cog1, Cog3, Cog4, Cog8, Coil, Col4a3, Col4a4, Commd5, Commd8, Comt, Comtd1, Copa, Cope, Copg1, Copg2, Cops3, Cops6, Cops8, Coq10a, Coq10b, Coq7, Coq8a, Coq9, Coro7, Cotl1,
Cox17, Cox18, Cox19, Cox20, Cox4i1, Cox5b, Cox5b-ps, Cox6b1, Cox6c, Cox7a1, Cox7c, Coxfa4, Cpeb2, Cpeb3, Cpeb4, Cplx1, Cpne3, Cpne7, Cpsf2, Cpsf7, Cpt1b, Crat, Crb3, Crbn, Crcp,
Creb1, Creb3l2, Creb3l3, Creg1, Creld2, Crem, Crispld2, Crk, Crkl, Crocc, Crot, Crtap, Crtc2, Crtc3, Crybg1, Crybg2, Crygn, Crygs, Cryz, Cryzl2, Cs, Csk, Csnk1a1, Csnk1g2, Csnk2a1,
Csnk2b, Cspg4, Csrnp3, Cst3, Cst8, Cstb, Cstf2, Ctbp2, Ctbs, Ctdsp1, Ctdsp2, Ctdspl, Ctdspl2, Ctnna1, Ctnnal1, Ctsa, Ctsd, Ctsf, Ctsh, Cttn, Cttnbp2nl, Cuedc1, Cul7, Cul9, Cuta,
Cwc27, Cwf19l1, Cxcl1, Cxcl12, Cxcl16, Cxcl3, Cxcl5, Cyb561, Cyb561a3, Cyb561d1, Cyb5b, Cyb5d2, Cyb5r1, Cyb5r4, Cycs, Cyfip2, Cyhr1, Cyp24a1, Cyp27a1, Cyp2d22, Cyp2s1, Cyp2u1, Cyp4f17, Cyp51, Cyren,
Cyrib, Cys1, Cystm1, Cyth1, Cytip, Czib, D130043K22Rik, D17H6S53E, D2hgdh, D430019H16Rik, D5Ertd579e, D630039A03Rik, D930048N14Rik, Daam1, Dab2, Dab2ip, Dach1, Dad1, Dagla, Dao, Dap, Dapk2, Dazap1, Dbf4, Dbi,
Dbil5, Dbn1, Dbndd2, Dbp, Dcaf10, Dcaf11, Dcaf13, Dcaf6, Dcaf7, Dcakd, Dcbld1, Dcbld2, Dclre1a, Dclre1b, Dcp1b, Dcph1, Dcst1, Dctd, Dctn1, Dctn6, Dcun1d3, Dcun1d4, Ddah1, Ddah2, Ddias,
Ddit4, Ddo, Ddr1, Ddrgk1, Ddt, Ddx19b, Ddx20, Ddx31, Ddx39b, Ddx3x, Ddx49, Ddx54, Ddx55, Decr2, Dedd, Dedd2, Defb19, Defb28, Defb36, Defb7, Degs1, Dele1, Dennd10, Dennd3, Dennd4b,
Dennd5a, Dennd5b, Dennd6a, Depdc1b, Depdc5, Depdc7, Desi1, Desi2, Dgcr8, Dgka, Dgkd, Dgkq, Dgkz, Dglucy, Dguok, Dhcr24, Dhcr7, Dhdds, Dhdh, Dhps, Dhrs1, Dhrs3, Dhrs7b, Dhx29, Dhx30,
Dhx32, Dhx33, Dhx35, Dhx40, Dhx8, Diaph2, Dip2a, Dip2b, Dip2c, Dipk1a, Dipk1b, Dipk2a, Dis3l, Dis3l2, Disp3, Dlat, Dld, Dleu7, Dlg3, Dlgap4, Dll1, Dmac2, Dmac2l, Dmpk, Dmtf1,
Dmtn, Dmwd, Dmxl2, Dnaaf1, Dnaaf5, Dnah1, Dnai1, Dnai3, Dnai7, Dnaja1, Dnaja3, Dnajb2, Dnajb4, Dnajb5, Dnajb9, Dnajc11, Dnajc13, Dnajc14, Dnajc15, Dnajc16, Dnajc19, Dnajc22, Dnajc27, Dnajc4, Dnajc6,
Dnajc8, Dnal4, Dnase1, Dnase2a, Dner, Dnm2, Dnm3, Dnmt3a, Dnpep, Dock3, Dock4, Dock8, Dohh, Dok4, Dok7, Donson, Dot1l, Dpf2, Dpf3, Dph3, Dph5, Dph6, Dpp4, Dpp8, Dpp9,
Dpy19l1, Dpy30, Dram2, Drap1, Drc10, Drc8, Dsn1, Dsp, Dst, Dstyk, Dtd2, Dtnb, Dtnbp1, Dtwd2, Dtx3, Dus3l, Dusp1, Dusp10, Dusp11, Dusp12, Dusp16, Dusp28, Dusp4, Dusp9, Dut,
Dux, Dvl2, Dxo, Dynll1, Dynll2, Dynlt1, Dynlt2b, Dynlt3, Dyrk1a, Dyrk1b, Dyrk2, Dysf, Dzank1, Dzip1l, E2f3, E2f4, E2f6, Eaf2, Eapp, Ebag9, Ebf2, Ech1, Echdc3, Echs1, Eci1,
Eci2, Eci3, Edf1, Edn3, Edrf1, Eed, Eef1a1, Eef1akmt2, Eef1akmt3, Eef1b2, Eef1d, Eef1g, Eef2, Eeig2, Efhc2, Efl1, Efnb1, Efnb2, Efr3a, Egf, Egln2, Egr1, Ehbp1, Ehd1, Ehhadh,
Ehmt1, Eif1, Eif1ad, Eif1b, Eif2ak1, Eif2ak2, Eif2ak3, Eif2b4, Eif2s1, Eif4a1, Eif4a2, Eif4b, Eif4e2, Eif4e3, Eif4ebp3, Eif4enif1, Eif4g1, Eif4g2, Eif4g3, Eif4h, Eif5, Eif5a2, Eif5b, Elf1, Elf3,
Elk4, Ell2, Ell3, Elmo2, Elmo3, Elmod3, Eln, Elovl6, Elp2, Elp3, Emc10, Emc4, Emc6, Emc7, Emc8, Emc9, Eme1, Eme2, Emg1, Eml3, Emp1, Emx1, Emx2, Enah, Endog,
Eno1, Enpp2, Enpp4, Enpp6, Entpd1, Entpd2, Entpd5, Entpd8, Eny2, Eogt, Ep400, Epb41, Epb41l1, Epb41l4b, Epha1, Epha10, Epha2, Ephb3, Ephb4, Ephx2, Epn1, Epn2, Epn3, Eps15, Eps8l1,
Eps8l2, Erap1, Erbb2, Erbin, Ergic1, Erich2, Erich6, Erlec1, Erln, Ern1, Ero1a, Errfi1, Esd, Espn, Esrp2, Esrra, Esrrb, Esrrg, Esyt2, Etfa, Etfb, Etfdh, Etnk1, Etnppl, Ets2,
Etv4, Eva1a, Eva1b, Eva1c, Evc, Evc2, Evi5, Evi5l, Evpl, Exd1, Exoc3, Exoc4, Exoc5, Exoc8, Exosc10, Exosc3, Exosc4, Exosc7, Exph5, Ext1, F11r, F2rl1, F3, F8, Fa2h,
Faah, Faap100, Fabp3, Fabp5, Fads1, Faf1, Fahd1, Fahd2a, Fam107b, Fam110c, Fam120a, Fam133b, Fam13a, Fam13b, Fam162a, Fam169b, Fam193a, Fam199x, Fam217b, Fam219a, Fam219b, Fam227a, Fam229b, Fam234a, Fam234b,
Fam3c, Fam53a, Fam53b, Fam53c, Fam76a, Fam76b, Fam90a1b, Fam98a, Fancd2, Fancm, Fars2, Farsb, Fastk, Fastkd1, Fastkd2, Fastkd3, Fastkd5, Fau, Fbf1, Fbh1, Fblim1, Fbp1, Fbxl14, Fbxl15, Fbxl18,
Fbxl19, Fbxl3, Fbxl7, Fbxo11, Fbxo17, Fbxo21, Fbxo22, Fbxo25, Fbxo30, Fbxo36, Fbxo4, Fbxo44, Fbxo45, Fbxo5, Fbxo6, Fbxo7, Fbxo9, Fbxw27, Fbxw5, Fcho2, Fdx1, Fdx2, Fdxr, Fem1a, Fem1b,
Fermt2, Fgd4, Fgf1, Fgf9, Fgfr1op2, Fgfr2, Fggy, Fhdc1, Fhip1b, Fhip2b, Fhl1, Fhl2, Fhl3, Fhod3, Fibp, Ficd, Fign, Fignl1, Fip1l1, Fkbp14, Fkbp15, Fkbp2, Fkbp3, Fkbp4, Fkbp5,
Fkrp, Flacc1, Flad1, Flii, Flna, Flvcr1, Flywch1, Fmn1, Fmo1, Fmo2, Fmo5, Fmr1, Fn3k, Fnbp1l, Fndc3a, Fnta, Fntb, Folr1, Foxd2, Foxf2, Foxj1, Foxj2, Foxj3, Foxk2, Foxn2,
Foxo3, Foxo4, Foxo6, Foxp1, Foxred1, Fpgs, Fras1, Frat1, Frem1, Frg1, Frg2f1, Frk, Frmd4a, Frmd4b, Frmd5, Frmd8, Frmpd1, Frs3, Fry, Fryl, Fscn2, Fstl3, Ftcd, Ftl1, Fubp1,
Fubp3, Fuca2, Fundc2, Fuom, Furin, Fut8, Fut9, Fuz, Fxr1, Fxr2, Fxyd2, Fxyd4, Fyttd1, Fzd3, Fzd4, Fzd5, Fzd8, Fzr1, G0s2, G3bp1, G3bp2, G6pc1, Gabarapl1, Gabpa, Gabpb1,
Gal3st1, Gale, Galns, Galnt10, Galnt14, Galnt18, Galnt2, Galnt7, Galntl5, Galt, Gamt, Ganc, Gap43, Gapdh, Gapvd1, Garin5a, Garnl3, Gars1, Gas1, Gas2, Gas2l1, Gask1a, Gata3, Gata4, Gatad1,
Gatd1, Gatd3a, Gba2, Gbe1, Gbp8, Gcdh, Gchfr, Gclm, Gcnt2, Gcnt4, Gcsh, Gdap1l1, Gdap2, Gdf9, Gemin4, Gemin8, Gen1, Get4, Gfm1, Gfod1, Gga1, Gga2, Gga3, Ggact, Ggcx,
Ggnbp1, Ggnbp2, Ggps1, Ggt1, Ggt7, Ghdc, Gin1, Git1, Git2, Gk, Gkap1, Glb1l, Glcci1, Glce, Gldc, Glis1, Glis2, Glis3, Glo1, Glod4, Glrx2, Glrx3, Glrx5, Gls, Glt28d2,
Glt8d1, Glud1, Glyctk, Gm10190, Gm10549, Gm10643, Gm10684, Gm10715, Gm10720, Gm10941, Gm11214, Gm11992, Gm15217, Gm20403, Gm20517, Gm20538, Gm20696, Gm21981, Gm2237, Gm26965, Gm27021, Gm28042, Gm28044, Gm28047, Gm28230,
Gm28557, Gm29394, Gm29427, Gm37240, Gm37988, Gm42878, Gm42957, Gm43552, Gm4792, Gm49342, Gm49486, Gm49948, Gm5148, Gm527, Gm5475, Gm5617, Gm6658, Gm7008, Gm826, Gm9903, Gm9922, Gm9955, Gmcl1, Gmds, Gmeb1,
Gmfb, Gmfg, Gmnn, Gmpr2, Gna13, Gnaq, Gnas, Gnb1, Gnl1, Gnl3, Gnpda1, Gnpnat1, Gns, Golim4, Gopc, Gorab, Gorasp1, Gorasp2, Got1, Got2, Gpank1, Gpat3, Gpat4, Gpatch1, Gpatch11,
Gpatch2, Gpbar1, Gpbp1l1, Gpc1, Gpc6, Gpcpd1, Gpd1, Gpd2, Gphn, Gpi1, Gpn3, Gpr137, Gpr146, Gpr160, Gpr161, Gpr19, Gpr3, Gpr68, Gpsm2, Gpt, Gpt2, Gpx1, Gpx3, Gpx4, Gpx6,
Gramd1a, Gramd2a, Gramd4, Grb7, Grcc10, Grep1, Grhl2, Grhpr, Grifin, Grk2, Grk3, Grk4, Grn, Grsf1, Grtp1, Grwd1, Gsap, Gse1, Gsk3a, Gsk3b, Gsr, Gss, Gsta1, Gsta3, Gsta5,
Gstm4, Gstm5, Gstm7, Gstt2, Gstz1, Gsx1, Gtf2a1, Gtf2b, Gtf2e2, Gtf2h1, Gtf2h5, Gtf2i, Gtf2ird1, Gtf3a, Gtf3c3, Gtf3c4, Gtpbp2, Gtpbp4, Gtpbp6, Gtpbp8, Guf1, Gusb, Gypa, Gys2, H2-K1,
H2-T10, H2ac20, H2ac21, H2az1, H2bc21, H4c1, H6pd, Haao, Hacd1, Hacd4, Hacl1, Hacl2, Hadha, Hadhb, Hagh, Hao2, Hapln2, Harbi1, Hat1, Haus4, Haus8, Hax1, Hbp1, Hccs, Hcfc2,
Hcn2, Hcrtr1, Hdac1, Hdac5, Hdac7, Hdc, Hddc2, Hdhd2, Hdhd3, Heatr3, Heatr5a, Heatr5b, Hectd1, Hectd3, Hectd4, Helb, Hells, Hemk1, Herc2, Herc3, Herc6, Herpud1, Hes1, Hes6, Hexb,
Hexd, Hgd, Hgfac, Hhatl, Hhipl1, Hibch, Hif1an, Higd2a, Hinfp, Hint2, Hint3, Hipk2, Hipk4, Hivep1, Hivep2, Hk1, Hlf, Hmbox1, Hmcn2, Hmg20b, Hmgb3, Hmgcr, Hmgcs1, Hmgn1, Hmgxb3,
Hmgxb4, Hnf1a, Hnf1b, Hnrnpab, Hnrnpd, Hnrnpf, Hnrnph1, Hnrnph3, Hnrnpl, Hnrnpll, Hnrnpr, Hnrnpu, Homer3, Hook1, Hook2, Hoxa10, Hoxa5, Hoxa7, Hoxa9, Hoxb4, Hoxb7, Hoxb8, Hoxc5, Hoxd1, Hoxd10,
Hoxd3, Hoxd4, Hoxd8, Hpcal4, Hpdl, Hpn, Hps1, Hps5, Hrh3, Hrob, Hs6st1, Hsd17b11, Hsd17b14, Hsdl1, Hsdl2, Hsf2, Hsf4, Hsp90aa1, Hsp90ab1, Hsp90b1, Hspa12a, Hspa4, Hspa8, Hspa9, Hspb6,
Hspd1, Hspe1, Hsph1, Htra2, Hus1, Hyal2, Hyal3, Hycc2, Hyi, I0C0044D17Rik, Iars1, Iba57, Ibtk, Icam5, Ice1, Id1, Id2, Id3, Idh3b, Idi1, Idnk, Idua, Iffo1, Ifi27, Ifit3b,
Ifitm10, Ifnar1, Ifnar2, Ifngr1, Ifrd1, Ifrd2, Ift22, Ift25, Ift54, Ift74, Igf1, Igf1r, Igfals, Igfbp4, Igfbp5, Ighmbp2, Igsf3, Igsf5, Igsf8, Igsf9, Igsf9b, Ik, Ikzf5, Il10rb, Il11,
Il11ra1, Il15ra, Il17rc, Il4i1, Il6ra, Ildr2, Ilrun, Imp4, Impa2, Inava, Inca1, Ing2, Ing3, Inpp1, Inpp4a, Inpp5e, Inpp5f, Inpp5j, Inpp5k, Inppl1, Insc, Insl6, Insr, Ints10, Ints13,
Ints2, Ints3, Ints4, Ints9, Ip6k1, Ip6k2, Ipmk, Iqcb1, Iqcg, Iqgap2, Iqsec1, Irak1, Irak1bp1, Irak2, Irak4, Irf2bp1, Irf2bpl, Irf5, Irf8, Irgm1, Irgm2, Irgq, Irs2, Isca1, Iscu,
Isg20l2, Islr2, Ism1, Isoc1, Isoc2b, Isy1, Itch, Itfg1, Itga2b, Itgal, Itgav, Itgax, Itgb1bp1, Itgb3bp, Itgb5, Itgb6, Itm2b, Itpkb, Itpr2, Itsn1, Ivns1abp, Iws1, Izumo4, Jade1, Jade3,
Jak1, Jak3, Jarid2, Jdp2, Jkamp, Jmjd1c, Jmjd6, Jmjd7, Josd1, Jtb, Jun, Junb, Kalrn, Kank1, Kank2, Kank3, Kansl1, Kansl1l, Kansl2, Kansl3, Kars1, Kat14, Kat6a, Katnal2, Katnip,
Kbtbd11, Kbtbd12, Kbtbd2, Kbtbd3, Kbtbd4, Kcmf1, Kcnab2, Kcnab3, Kcnb1, Kcnc3, Kcnd3, Kcng3, Kcng4, Kcnj1, Kcnj16, Kcnn2, Kcnq1, Kcnt1, Kcp, Kctd1, Kctd12, Kctd15, Kctd17, Kctd2, Kctd20,
Kctd21, Kctd3, Kctd7, Kdg4, Kdm1b, Kdm3a, Kdm4a, Kdm4c, Kdm5a, Kdm5c, Kdm7a, Khdc4, Khdrbs1, Khdrbs3, Khsrp, Kiaa0100, Kiaa1522, Kidins220, Kif12, Kif13a, Kif13b, Kif16b, Kif1c, Kif20a, Kif21a,
Kif21b, Kif6, Kifc3, Kin, Kirrel3, Kitl, Kiz, Kl, Klc1, Klc4, Klf11, Klf13, Klf16, Klf4, Klf9, Klhdc3, Klhdc4, Klhdc7a, Klhdc8b, Klhdc9, Klhl2, Klhl21, Klhl25, Klhl26, Klhl38,
Klhl7, Klhl9, Klk1, Klk1b22, Klk1b24, Klk1b27, Klk1b5, Klk1b8, Kmt2a, Kmt2b, Kmt2e, Kmt5a, Kmt5b, Kmt5c, Kng2, Knl1, Kpna1, Kpna2, Kpnb1, Kptn, Kremen1, Kri1, Krt7, Krt8, Krt87,
Krtap11-1, Krtcap2, Kyat1, Kynu, L2hgdh, L3hypdh, Lacc1, Lactb2, Lad1, Lama1, Lamb1, Lamb3, Lamc2, Lamtor1, Lamtor2, Lamtor3, Lancl2, Laptm4a, Large1, Large2, Larp1, Larp1b, Lasp1, Lats2, Lcorl,
Lctl, Ldah, Ldb1, Ldhb, Ldhd, Ldlrad3, Ldlrad4, Lekr1, Lemd3, Letm2, Letmd1, Lgals1, Lgals3, Lgals8, Lgals9, Lgalsl, Lhfpl2, Lif, Lifr, Lig4, Limch1, Limk2, Lims1, Lin52, Lin7c,
Lin9, Lins1, Lipa, Lipe, Litaf, Llgl2, Lman1, Lman2, Lmbrd1, Lmbrd2, Lmcd1, Lmf1, Lmf2, Lmln, Lmo4, Lmo7, Lnpep, Lnpk, Lnx1, Lnx2, Lpar1, Lpgat1, Lpin2, Lpin3, Lrba,
Lrch1, Lrif1, Lrig1, Lrp1, Lrp2, Lrp3, Lrp5, Lrr1, Lrrc1, Lrrc24, Lrrc28, Lrrc41, Lrrc42, Lrrc49, Lrrc52, Lrrc61, Lrrc66, Lrrc75a, Lrrc8a, Lrrc8d, Lrsam1, Lsg1, Lsm1, Lsm2, Lsm4,
Lsm7, Lsm8, Lsp1, Ltbp1, Ltbp4, Luc7l2, Luc7l3, Luzp1, Ly6g2, Ly6g6c, Ly6g6e, Lypla1, Lyplal1, Lyrm1, Lyrm4, Lyrm7, Lyset, Lysmd3, Lysmd4, Lzic, Lztfl1, Lztr1, Lzts2, M6pr, Macf1,
Macir, Macrod1, Macrod2, Macroh2a1, Mad2l1, Mad2l1bp, Mad2l2, Maea, Maf, Mafb, Mafg, Mafk, Mageb3, Magi1, Magi2, Magi3, Magt1, Maip1, Mak16, Mal, Malsu1, Man1a2, Man2a1, Man2a2, Man2c1,
Manea, Manf, Mansc1, Map1lc3a, Map2, Map2k1, Map2k3, Map2k5, Map2k7, Map3k10, Map3k12, Map3k14, Map3k21, Map3k4, Map3k5, Map4k2, Map4k3, Map4k5, Map7, Mapk1, Mapk14, Mapk1ip1, Mapk6, Mapk8, Mapk8ip3,
Mapkap1, Mapkapk3, Mapkapk5, Mapkbp1, Marchf10, Marchf5, Mark3, Marveld2, Marveld3, Mast4, Mat2b, Matn4, Matr3, Mb21d2, Mbd2, Mbd6, Mbnl1, Mboat7, Mccc1, Mcf2l, Mcfd2, Mcm10, Mcm3ap, Mcm7, Mcph1,
Mcrs1, Mcu, Mcur1, Mdc1, Mdfic, Mdh1b, Mdh2, Mdm2, Me3, Mea1, Meaf6, Mecom, Mecr, Med1, Med11, Med16, Med19, Med20, Med21, Med26, Med28, Med29, Med4, Med8, Mef2a,
Megf11, Megf6, Meis2, Men1, Mepce, Mertk, Mesd, Met, Metrnl, Mettl1, Mettl15, Mettl17, Mettl2, Mettl21a, Mettl23, Mettl24, Mettl25, Mettl25b, Mettl4, Mettl9, Mex3b, Mex3c, Mfap3l, Mfn1, Mfn2,
Mfsd1, Mfsd11, Mfsd2a, Mfsd6, Mgat1, Mgat2, Mgat3, Mgat5, Mgll, Mgme1, Mgrn1, Mia2, Mical2, Micall1, Micall2, Micos10, Micos13, Mid1ip1, Mideas, Midn, Mief1, Mief2, Mier1, Mif, Mif4gd,
Miga1, Miga2, Mindy1, Mindy4, Mink1, Mipep, Mipol1, Misp3, Mitf, Mix23, Mkks, Mknk2, Mkrn1, Mks1, Mlh1, Mllt11, Mllt6, Mlph, Mlxipl, Mlycd, Mmaa, Mmab, Mmachc, Mmel1, Mmgt2
